Organism: Homo sapiens
Source: Harmonizome dataset HMDB Metabolites of Enzymes
Set type: metabolite
Association: protein-metabolite associations by manual literature curation
Measurement: association by literature curation

Genes (34):
APOA1, APOA4, APOA5, APOB, APOC3, APOE, CD36, CEL, CES1, CETP, CPT1A, CPT1B, CPT2, DGAT1, DGAT2, LIPA, LIPC, LIPE, LIPF, LIPG, LPL, MGLL, MOGAT1, MOGAT2, MOGAT3,
MTTP, P4HB, PLB1, PNLIP, PNLIPRP1, PNLIPRP2, PNPLA3, PNPLA4, SLC27A1

Gene list: TG(24:1(15Z)/20:0/18:4(6Z,9Z,12Z,15Z))
Link: http://www.hmdb.ca/metabolites/HMDB51991
